Organism: Mus musculus
Source: Gene Ontology annotations
Aspect: biological process
Evidence codes: IMP mutant phenotype; ISO sequence orthology

Genes annotated directly (4):
- Ulk1 (unc-51 like kinase 1): acts upstream of or within, IMP (regulates neurotrophin TRK receptor signaling pathway) PMID:17389358
- Slc9a6 (solute carrier family 9 (sodium/hydrogen exchanger), member 6): acts upstream of or within, IMP PMID:24035762
- Zdhhc17 (zinc finger, DHHC domain containing 17): involved in, IMP PMID:26232532
- Dok5 (docking protein 5): acts upstream of or within, ISO PMID:23954828

Further genes annotated to more specific terms (13):
Agt Cyfip1 Tmem108 Spry2 Ngf Ppp2r5d Cyfip2 Wasf1 Ptprf Agtr2 Sh3glb1 Ppp2r5b Spry1

GO term: regulation of neurotrophin TRK receptor signaling pathway
Any process that modulates the frequency, rate or extent of the neurotrophin TRK receptor signaling pathway.
Identifier: GO:0051386
Synonyms: regulation of nerve growth factor receptor signalling pathway; regulation of NGF receptor signaling pathway; regulation of NGF receptor signalling pathway
Parent terms: is a regulation of signal transduction; is a regulation of cellular response to growth factor stimulus
Regulates: regulates neurotrophin TRK receptor signaling pathway
Child terms with annotated genes: negative regulation of neurotrophin TRK receptor signaling pathway (5); positive regulation of neurotrophin TRK receptor signaling pathway (8)
